Organism: Homo sapiens
Source: DISEASES (Jensen lab), knowledge channel; confidence from 1 to 5

Genes annotated directly (1):
- MAPT (microtubule associated protein tau): confidence 5, MedlinePlus

Term: progressive supranuclear palsy
A movement disease that is characterized by serious and progressive problems with control of gait and balance, along with complex eye movement and thinking problems. It involves gradual deterioration and death of specific volumes of the brain.
Identifier: DOID:678
Synonyms: Familial Progressive Supranuclear Palsy; Progressive Supranuclear Ophthalmoplegia; progressive supranuclear palsies; PSP; Richardson's Syndrome; Richardson Syndrome
Parent terms: is a movement disease; is a ophthalmoplegia; is a basal ganglia disease; is a tauopathy
